Transcription factor: LMX1A (LIM homeobox transcription factor 1 alpha)
Species: Homo sapiens
Database: ChEA3 tissue library, upper GI
Content: genes co-expressed with the factor in samples of this tissue

Co-expressed genes (300):
RNASE2, CRP, OR10Y1P, GOLGA2P2Y, TRGV3, RGS8, RP11-454P7.3, KRT8P47, RP5-1065J22.4, CPO, RNF126P1, RP11-506K19.1, CCND2P1, IGKJ3, SLC6A21P, AC055876.1, C3orf85, BMS1P21, RP11-690I21.3, SPATA20P1, REG3G, RP3-465N24.5, RP11-119F19.4, CDRT15, VWFP1,
IMPA1P1, ACSM5, RP13-228J13.10, OR5BT1P, OR6E1P, UBE2L2, RP11-645C24.4, RP11-262H14.11, CICP4, TSSK1B, TMSB4XP6, SNX18P26, PCBP2P1, RP11-96A1.4, TRBV27, RP5-1173I20.1, AP005242.1, RP11-392E22.5, AC114737.3, RP11-10K17.3, SIGLEC22P, RP11-58C22.1, RAB40AL, SIGLEC6, RP11-404P21.9,
AC007389.1, TRPC5OS, XXBAC-BPG181B23.6, AC004381.8, MRPS6P2, TSSK2, CYP2G1P, DDIT4L, ANKRD18CP, OR52V1P, NIPA2P1, SFTA3, DPPA2P4, RP11-193F5.4, KRT18P60, CALML3, RPL23AP1, FAM90A12, VENTXP6, TRGV2, AF001550.9, IGKJ4, NBPF7P, CSPG4P13, RP11-119D9.4,
LRRC37A15P, PRSS51, RP11-69H7.2, TUBA3E, IGKJ2, AL450992.6, IFITM4P, CYP4F25P, GPR79P, HMGN2P20, ANTXRLP1, CH17-478G19.2, RP11-402G3.3, RP3-511B24.5, SPDYE18, WHR1B, OR7E28P, AGAP13P, RP11-100G15.12, CLDN34, ENPP7P2, RP11-157L3.6, CTD-2285G11.1, SAA4, PKD1L3,
HPD, PPP1R2P1, RP11-369J21.13, HCG22, FAM238A, AC027682.1, CTD-2313N18.7, RP11-274B21.13, AC010547.9, AQP2, ANKRD20A17P, RP11-23J9.6, OR8T1P, RP11-84A14.6, LDC1P, CTD-2547E10.6, OR5BK1P, OR1H1P, RP11-23J9.7, RP13-210D15.9, AC003958.1, KRT41P, MYBPC1, RP11-402G3.5, AC096579.13,
IGKJ1, RP11-885B4.2, RP11-141C7.5, IGHGP, RP11-403I13.4, TRIM17, FAM25BP, RP11-15B24.3, KRTAP5-2, CTC-250P20.2, GCSHP3, ENPP7P7, AC010642.2, RP11-55J15.2, CYP4F24P, RP11-73B2.6, NBPF5P, UBE2L4, BP-2171C21.2, ENPP7P4, IGHE, RP11-1036E20.7, AC018804.6, AC131097.4, DEFB109B,
MT1X, RP11-403I13.9, RP11-303G3.6, HMGN2P27, RNY4P13, CEACAM20, RP11-495P10.10, RP11-231I13.2, NUP210P3, RP11-322E11.6, TUBA3D, BMS1P7, BMS1P3, CYP4A26P, ACOT6, RP11-702H23.2, CLCA3P, PDZK1P1, TRGV4, TTN, RP11-848G14.2, AP002884.2, C5orf67, RP11-236F9.2, AKR1C8,
RP11-192N10.2, MT1DP, RPL23AP51, HCG27, RP11-343C2.9, XXBAC-BPG32J3.20, RPL29P23, AC007272.3, RP11-1221G12.2, SAA2-SAA4, RNF2P1, RP11-403P17.5, MT1CP, OR51B5, PRR13P1, SERTM2, TPBGL, TRGV5, HNRNPA1P7, AC093724.2, CTD-2331H12.5, CAPN3, SLC25A24P1, MYOT, HHATL,
RP11-403F21.4, PGBD4P3, RP11-265D19.6, FMO2, ST3GAL1P1, ANTXRL, RBMY2CP, RBMY2DP, SPTLC1P1, NLRP3P1, FDPSP7, ACTG1P10, HMGN2P36, PARP4P3, CICP16, TP53TG3D, ADAM21, MALL, DUXAP8, RP11-508N22.9, RP11-613H2.1, ZBTB32, FAM25C, RP11-50E11.2, HSFY2,
FAM91A3P, RP11-550I24.3, OR5BA1P, DRC11L, CPSF1P1, RP11-346J10.2, ORM1, OOSP1, RBMY2BP, RP11-12A20.11, AC144568.4, BTG1P1, NRN1L, GRIFIN, KRT8P46, FRG2KP, CACNA1S, KRT18P7, GPR78, OR6F1, UBE2Q2P11, ADAM21P1, MED28P7, HMGN2P38, ZNF705EP,
NUS1P2, RP11-132M7.2, GAPDHS, AC092835.2, RP11-81A22.5, RBBP4P2, RP11-346M5.1, FGL1, IGKV3OR2-268, CSPG4P5, GOLGA8M, YTHDF3, SYT14P1, SYNM, DPYS, FAM25A, RP11-274B21.2, LILRA3, XX-FW81066F1.2, AL365273.1, RP11-440I14.4, RP11-551L14.8, MYH7, TRGV1, MRPL35P3,
IGHJ3, LMOD1, BLID, RP11-477J21.2, RP11-113K21.3, RP11-1281K21.2, C3orf80, RP11-106M3.2, AC012501.3, KRT37, UOX, TRBV11-1, RP11-100G15.10, RBMY2AP, SIGLEC17P, RP11-605P22.1, TRPV5, RP11-123K3.4, PFN1P10, AC073464.7, IFNWP19, HSD3BP5, IL9RP3, RP6-24A23.6, AC098826.5
